MBL2 (mannose binding lectin 2) (part 2 of 6)
Homo sapiens, GTRD 20.06

Method: at least one ChIP-seq meta-cluster of the factor in the promoter, -1000 to +100 bp from the transcription start site

Bound genes, continued:
PROSER3 ELOVL5 ZFYVE9 AVPI1 SLC41A3-AS1 LZTS3 TADA2B FBXL19-AS1 EEF1A1P23 STMN3 KIF22 AL133551.1 ANKRD31 CCDC121 NEFL TTC14 ENSG00000254973 TXNDC12 ENKD1 MATCAP2 ENSG00000230515 MYBBP1A FAF2 ALG2 LOC105375341
FRS3 OPRL1 HGD VAT1 AC010745.4 LOC101927413 ENSG00000229550 RWDD3 AL354707.1 FAM174C RALGAPA1 CHI3L1 ENSG00000258674 ACMSD DYNC2I1 PGBD4 TMEM154 ZNF595 ADAM17 FKBP1A ST3GAL5 PRUNE2 CD46P1 CAAP1 RBAK-RBAKDN
ENSG00000204121 BOLA1 MAP4 SENP7 ENSG00000259498 PCMTD1 PRPF18 PAIP2B TTC39B HSDL2 MRE11 COX5A AC084125.1 PLEKHG4B LINC01635 DPP3 LRRC61 SLC45A3 RGS11 SAMD3 TSTD3 AC073389.1 DNAJC1 MIR3678 SLC4A5
ZBTB34 LZTFL1 MYG1 ENSG00000172014 SART1 BIVM AC114401.1 GTF2IRD2B GPR101 AC090398.1 EVX1 ZBED6 ENSG00000264443 AC093503.1 NEK2-DT MLLT10 DCUN1D3 TYMS ZBTB48 SNX7 MIR4773-2 EFCAB6-DT DLGAP3 ZNF675 MIR4259
HOXA7 KAT14 ENSG00000235386 LOC124900316 P2RY13 CNTD1 ICA1 ENSG00000223455 C12orf76 TAX1BP3 GNG10 ADGRV1 CAPN12 CLPX SASS6 PRKRIP1 CAPSL-DT PMS2 RANBP3L ZNF876P SIX4 STRADB AATBC PSMD3 TOX3
SEPTIN3 FLRT3 NBEAL2 LOC100422287 CDCA7 MIPOL1 SLC35B4 ENSG00000267676 ISYNA1P1 GMCL1 ENSG00000255471 KIAA1755 LOC105379230 METTL3 GLB1L3 IMMP2L BTBD1 LOC124902769 ENSG00000235438 ENSG00000257622 APOL2 LOC101929538 SEC61G-DT ZNF483 DNASE1L1
NDC1 RTN4 GNB2 PSMC6 CFAP251 ENSG00000271275 TEAD1 SLC35E3 ENSG00000227543 NEO1 ZNF587 MATR3 NAP1L2 ADGRL1-AS1 NTAN1P1 LOC105369911 ENSG00000271576 MAPDA TSNAXIP1 ENSG00000226355 EPM2A GTF2IP12 STAG3L3 ENSG00000233836 CD81
EEF1D SRRM3 LNCMB1 GREB1L RNU6-273P ENSG00000273796 ENSG00000267986 LINC03007 CAPSL RNF32-DT ENSG00000258529 CDH24 CLN6 GM2A TEDC2-AS1 TCHP AC092068.1 HACD3 HYKK MBD5 AC073957.1 APP-DT DLD ENSG00000205424 P4HB
RIOX2 RAD18 COL5A1 CALN1 LOC107984918 ENSG00000275646 AMMECR1 USP12 CEACAM1 AKTIP ENSG00000232963 CAB39L GPR156 CIDECP1 SHMT1 CDC20-DT ENSG00000272192 HSF2BP PDRG1 GNAT1 TBC1D22A ZNF341 DCTN6-DT ABHD3 SKIL
TOGARAM2 RBM19 MYL11 PLEKHG1 LOC644169 BLMH LDC1P CORIN-AS1 AC015818.2 LOC93463 VHRT STUB1 SCARB2 ENSG00000176933 SBDSP1 ORMDL2 SPIN3 PAX2 MIR1207 MST1L LTV1 ENSG00000279901 AC118553.1 CHKB-CPT1B ZNRF3
TNKS2 ZNF436 RNVU1-28 BID BTF3 TIGD5 FAM13A SV2B ENSG00000274265 ENSG00000264458 CHD4 GYG1 GTF3C4 KLK11 COL19A1 STAU1 RNF170 PDCD7 LINC02953 TENT5A MAP1A AC010776.2 MAT1A ZCCHC9 AL157938.2
BCKDK FLT1 CRYBB2P1 NAV2-AS3 TPT1 TPRKB PDYN AC012081.1 ENSG00000273961 EEF1B2 DRC8 ACTR3B UBE2T AL049612.1 ICMT TRIM9 MRPS31 BDKRB2 PIPOX HTR7P1 RACK1P1 ZBTB39 TNKS2-DT ZNF776 MIR4290
AC104564.4 SPATA1 ATAD5 PSD ICE1 TOE1 CSDE1 NUDT4 AP001178.3 AC011455.1 SP6 AC009961.1 BFSP1 WDR62 SRSF4 TPGS1 SAMD13 PSD3 ZC3HC1 PPP3CB-AS1 ORC4 ECHDC3 COL6A1 BHLHA15 SMIM31
SSH2 ANP32A ENSG00000257433 KARS1 AC107294.1 MAP3K6 C8orf33 ENSG00000259700 TMEM42 CFAP45 AP1S2 MACROH2A1 SRM ENSG00000233720 BNIP1 MCRS1 RAB3D AC051619.8 CBX5 RTN4R GDNF MET RUMY1 SLC25A23 FHIP1A
MIR8059 PPP4R3A KIF20A IDO1 CENPS-CORT HIGD1A PPM1D ENSG00000260905 ADRA2C MICA CEBPZOS ARVCF RNU6-1013P KLK2 GNB1-DT ESYT3 FBN2 POLE3 ENSG00000260285 MTURN RN7SL494P TBC1D2 DIDO1 TCP1 SIDT1
ZSCAN21 MRPL37 ZNF605 APBA3 MTND5P30 MYH7B ENSG00000278050 ENSG00000265342 OR2I1 CSNK1D APOOL CCDC167 ENSG00000249846 LAMB4 IFT27 ATF6-DT NKIRAS1 ENSG00000272104 SMG1P1 GGPS1 CCDC148 ENSG00000236349 PGF ENSG00000233405 ENSG00000264538
RWDD3-DT CC2D2A NES GLIPR1L2 ASIC1 TMEM184A MT-TT RBM10 Z95114.4 CCDC25 FAM107A MTHFSD NAP1L1 MPLKIP PDE2A-AS1 AC093248.1 UBQLN2 AC122134.1 STIP1 ZMYM5 DDHD1-DT RNF111 DEPDC1-AS1 ZBTB24 RNU6-652P
ENSG00000265758 NRIP3 FBXO43 EXOC1 JMY SDHB MAZ BARD1 PMPCA CSMD3 NKD2 PRKD2 HMG20A DCXR-DT ANK1 EIF3D CCT3 FADS2 PCBD1 MBOAT1 ZNF551 NSUN3 AGPAT1 SLC9A7 EAF2
AC010737.1 TFIP11 ILRUN-AS1 CINP GDF5 RPSAP54 SMIM28 RER1 CREB3 TIGD7 AL022323.2 SIK2 PLEKHJ1 PGM5 ELFN1-AS1 ENSG00000279611 RNU6-1008P SEC63 LOC101927822 CYP1B1-AS1 PRDM11 RNU6-678P ENSG00000181741 HLA-B TM4SF1-AS1
KIF4A THOC1 AC021683.1 TRA2A NPB ADAMTSL2 ETFA EIF3L AC084781.2 PATL1 PSMC3IP PPP1CB EXOSC8 QSER1 ZNF398 CCDC192 LINC03064 RUNDC1 FAM8A1 ENSG00000224366 ENSG00000269961 ENSG00000247699 Z93930.2 CERS5 H4C3
UGT8 LOXL1-AS1 MIR6853 SLC27A3 LOC124900473 NDFIP2 PBLD EME2 TMA7 LINC00665 MAP3K7CL FHDC1 ENSG00000251604 ENSG00000179362 AP001972.4 SLC15A1 ENSG00000260877 HSPA14 AL162497.1 R3HCC1L C1D MTHFD1 ULK3 ENSG00000259132 WDR38
ADAMTS16 MKLN1-AS ENSG00000259424 SVOPL C2CD4C RHBDD1 KCNN3 VCL AL354984.2 SDE2 MOV10L1 TFAM AC004908.2 AL512625.2 PPFIBP1 FMNL1 ERBB4 FTX IL23A NUDCD3 TRPM7 AUH MRRF ENSG00000272297 CLK2
ENSG00000149557 DIO3OS LINC01962 SEMA3C KCTD9 ZNF862 TP53RK SPCS3 MANBA TRMT10A ADSS1 TRIM15 TMEM123-DT NOL12 ZNF225-AS1 ENSG00000265008 CCDC177 ZNF516-AS1 SOX21 NKAIN4 PURB SZRD1 AIMP2 AK9 CCDC30
ZNF793-AS1 ANKLE1 MISO1 LINC02226 PPM1F PAQR8 MAIP1 DGCR5-1 KIAA0753 DUSP10 ADRA2A TMEM248 EPS15-AS1 ENSG00000263627 NXF1 FIP1L1 LRRC37B TMEM79 ATP6V0A2 AC007656.2 SLC25A15 RN7SKP38 LOC124900520 KIF5C TNFRSF11A
DLST PPP1R3F C16orf95-DT ENSG00000228098 EFCC1 BUB1 PDE4D ENSG00000274173 COA5 UTS2B NPRL3 TMEM238L PCID2 ENSG00000250432 RLN2 ZNF584 RPL5 RPL23AP7 YIPF6 AP000879.2 EMC2 CATSPER2P1 SLC41A2 ENSG00000272277 ENSG00000215464
RRM1 ENSG00000253535 BEAN1 IGFBP1 AL157709.1 IGLV3-21 ENSG00000261439 CARMIL2 NDUFV1 SPART-AS1 MROH6 SRC ENSG00000261575 ENSG00000279401 INTS9 AL591167.1 ATG16L1 ATP5MC2 METTL2B CDH26 SCML4 AL353801.3 COG5 FBN1 CNTNAP3C
ERC2 PBRM1 RPS20 PIGBOS1 MIR4470 PCDHB10 UBC ENSG00000274269 STX1B C1GALT1 ENSG00000233203 LINC00910 BCAR1 IGDCC3 BRINP3-DT GABRA2 ZMIZ2 KIAA0930 AC015802.3 RPS19BP1 GIPR RFWD3 ZNF395 ENSG00000259687 SRPK1
SLC9A4 MYO16-AS1 ZC3H12A SNX12 PEAK1 CIAO1 RILPL1 ST7-OT4 AC067747.1 TRIM3 ATXN2L UBE2B RNF2 ZNF441 EFNA5 GFER SERPINH1 TMEM63A ENSG00000261029 CXCL13 POLR2G RHOT1 GLP1R PRSS8 LINC00604
TTLL12 CSTF1 ENSG00000255992 APOBEC3B BCL7B EXOC6B RPS20P28 LTF CALR3 LRRC47 FBLIM1 FOXD3 SIGMAR1 ZNF92 VARS1 AC106795.5 RNA5SP488 B9D1 ZNF615 SLC67A1 DPF1 AC027307.1 UBE3B THUMPD3-AS1 NCALD
EPHA2 SUGP1 ZNF473 TRIM49D1 OGFOD1 ZNF226 AC025262.1 BLVRB FGFR4 ENSG00000270136 GARIN1B FGFBP3 RRN3 HABP2 RPAP2 LINC01849 TMEM80 ITM2B DNHD1 AC079305.3 DUSP23 PRSS23 HES5 LRFN2 RNF157
GFUS ZNF181 PRKACB HIPK1-AS1 ENSG00000255326 ZNF559 LINC02068 TM6SF1 SCP2 TUBE1 C9orf40 AL132712.1 AC026691.1 NEK6 IGDCC4 FAM110B KLHL32 SOS1 ALDH1A1 BMX SNHG4 PLA2G4E TTR ANKRD24 GRAMD4P8
AC121764.1 C19orf44 PABPC4L ZNF639 WWP1 STX18-AS1 CHST10 TSPAN3 DPPA5 LRRC8D CLUH CPEB2-DT MRTFB AC097372.1 ENSG00000260233 AL020997.2 RASAL2-AS1 KRT4 CHD5 LOC284788 DEDD2 ENSG00000158747 ENSG00000257129 FBXO15 IRAK4
STX16 LINC03122 RGS6 CDPF1 PIGZ BCDIN3D AF213884.3 AFG3L2 RNU2-37P HERC4 NDRG4 MIR6715A RPAP3 ENSG00000267299 SIX3 MEGF8 RNU6-92P RTL6 G0S2 TMEM182 RPL3 RALGAPB MED28 FAM193A ACOT8
AC020978.3 CCNB3 AC009812.1 AP005329.3 SNAPC1 HLTF-AS1 KIF9 YEATS2 ALAS1 ZSWIM4 ENSG00000235790 FHOD3 TREX1 SMIM26 CENPBD1P EML2 CCDC180 TIPE3 ENSG00000241439 ENSG00000279335 RPL23A ENSG00000234336 RNU5D-1 G6PC3 EAF1
WDR35 ANKZF1 SRR USP33 TRPM6 INSM2 FAF1 PRXL2B RGS16 SPESP1 IL12A TM9SF2 TRAJ59 ENSG00000253320 CYP2R1 ENSG00000260101 SAMTOR AC016405.2 INKA2 TNRC18 FDPSP6 AL358790.1 MICOS10-DT POLR3E DBNDD1
NWD1 RNA5SP452 TRAPPC2B SNX3 ENSG00000279629 KNSTRN SIDT2 LAMP5 ETAA1 AL356481.2 CAMSAP2 IRX4-DT TMEM68 CCDC32 ZGPAT ENSG00000261459 PHF14 ADCYAP1 SDHAF2 CLU SNAI1 ZNF346 MAP4K5 ENSG00000177418 ENSG00000249650
H2AC4 LZTS1 KIN WDR35-DT HEXB ENSG00000274709 THBS3 AP006287.2 ADGRA2 TARS3 CREB5 GNAS SMIM14 AL354813.1 CHMP4A ENSG00000228432 BMAL1 GAS6-DT ZMYM4 LOC102723305 TIMM10B GSTK1 ENSG00000232065 COPB2 BCOR
LGALSL WDR24 IGFL2 UBR4 ANAPC7 LOC107986448 INVS PPP1R36 SSTR5 ZDHHC3 TMEM43 HMGA2 AL160262.1 AC144450.1 RHPN1-AS1 ENSG00000246877 CCDC86 ADIPOQ IL5 CHID1 SFTPA2 DACT2 HHEX ENSG00000266202 NOLC1
TSPAN2 AGRN DBP GHDC SPATA17 ZCWPW2 AC010271.2 RNU6-228P CCNB1 LPP-AS2 TADA3 COMT ENTPD6 CKAP2L AC093677.2 MGA AC026462.4 ENSG00000203546 CDK11A RUVBL1-AS1 WSCD1 UBXN6 ZBTB6 CASTOR3P KAT8
FSBP MTO1 AL360182.2 RNA5SP492 CLUL1 ENSG00000188365 RNF41 SCAND3 CNGA4 RAF1 TMEM219 ITPR3 EEF1A1 EPS8L2 CASC2 GPS2P2 BEND3 SUGT1P3 Y_RNA CBLN3 RFTN1 LURAP1L-AS1 LSM12 AC108002.1 TNFSF10
TFB1M MEN1 FAM174B COQ8A PIGN EPM2A-DT ZNF296 ISX LONP2 OS9 IL15 SBNO2 GAS2L3 TDRD3 ENSG00000229325 AKIRIN1 WDR25 AL359710.1 ZNF384 DDX17 SLC71A3P GORASP1 WDR33 TMEM163 PPP1R13B
NPTXR MTATP6P1 FLVCR1-DT AIG1 GOLGA1 OR2J4P WDR73 AAR2 RASSF8-AS1 GSTO1 IL18R1 PEX5 LOC100420707 MARCHF10-AS1 AC007375.3 MTRF1 LSM3 EXOSC1 RNVU1-2 CFAP418 KBTBD2 PPBPP2 CEP57 RNU2-63P ENSG00000279340
AK3 COG6 FARS2-AS1 MCM3 BLTP1 WT1-AS DUSP18 TLE2 EIF3H ENSG00000120709 KIAA0586 NFAT5 TRIM13 STX10 TDRD12 AL136131.3 MIR5702 GLRB FNDC3A CKB MRPS23 RTP5 KHDC4 BICC1 FITM2
ENSG00000266824 ZNG1B AP000894.3 SMAD9 FAM88B CYP27A1 TMEFF2 AL451127.1 SNORD48 DGKQ GTPBP4 CCDC126 LINC01574 TEX36 CCDC60 CAPN14 CAMSAP1 JPT2 ENSG00000279771 PLSCR1 ENSG00000235081 HIPK2 FAM170B-AS1 RN7SL418P FRMD5
STRN4 MC3R FGA ARID3A NDUFB11 LINC01664 AL499627.1 LINC02420 NEMP2-DT LOC651644 C17orf67 TTLL10 ENSG00000279908 DNM3 ASB16 ARAP2 HDAC8 FER1L4 ANKRD18B PCK2 ABCF2 NECAP1 RN7SKP258 NMRAL1 CYTH2
CCNO HPGD FZD9 ENSG00000251535 MYRIP AKAP9 ENSG00000281656 AC013509.1 RHOF DOCK4 RAI14 TIMM8A MYO5C PATL2 AC090527.3 RDH10 TRABD2B LZTS2 TRMO GSDMD SEZ6L AL122010.1 ASPNAT STIM1-AS1 C18orf54
ATP5F1C MCM10 PRNP SF3A2 ATL1 ENSG00000226756 LINC00229 H2AZ1 AMTN NUP35 AC113398.2 EHMT1 ENSG00000111671 NXN SNX29 USP15 CFAP57 RPS6P26 RNASEK-C17orf49 PCGF1 GPATCH11 INO80D SLC6A17 MIEF1 DDX11L10
BACE1 MYCN AL158835.2 AC093334.1 ENSG00000232915 NFATC3 LOC101927993 GP2 MYO1D AL360012.1 DHTKD1 AL353771.1 ZNF174 ENSG00000260526 MIR5708 RBFOX2 KRTDAP CDK5R1 ALDH5A1 ZBTB8B AL031432.3 TM7SF2 LINC00885 FBXO22 ENSG00000257477
DSG2 LRRC31 NXNL2 FAM184A AP3M1 ENSG00000276718 FAM89B TCF7L1 ZC3H12C CSE1L ENSG00000215158 RNVU1-19 FCHO1 AC074286.1 MSL2 RNF44 AC018511.2 KRT18P57 LRRC41 LINC01278 ENSG00000251670 ZNF875 TNNC2 RNU6-226P FMC1-LUC7L2
METTL26 AC022146.2 TRNAU1AP ENSG00000254275 AC022148.1 ENSG00000264070 MGC16275 H2BC17 SLC30A6 ENSG00000228144 SLC25A39 BTNL12P AC027237.4 PHC2 ENSG00000279407 UROS IDUA KIAA0825 BCRP8 HNRNPM RN7SL688P DDX21 AP003680.1 KDELR3 AL445645.1
NBEA DTWD2 DAAM1 AC006504.7 ZC3H11A MCPH1-DT ENSG00000267346 TBL2 CYP7A1 LSP1P4 RNU7-55P IFT54 ENSG00000272057 LOC100287290 ENSG00000240216 ENSG00000275559 SNAP29 PARVB H2AC15 ENSG00000259164 KCNJ5-AS1 ZNF341-AS1 MYO10 ZNF227 MLLT10P2
LINC02392 ZBTB17 PPM1E DPY19L3 CCDC85C ENSG00000276609 MIR3189 RORA ASIC4 ENSG00000280890 MDM4 PSMD7-DT FAM3D AC080188.1 TEX9 RNF183 SYDE2 TSEN2 MME AGFG1 IFT88 GNG12 AEN GFM2 ADAMTS18
ENSG00000214900 PPP2R2B PDE6D RNVU1-21 EEF1AKMT2 ENOPH1 RPL41 ACACA GTF2E2 ATG16L2 FAM86JP AC026320.1 TMEM216 ENSG00000262703 SYT5 CHAMP1 NXT1 ENSG00000273137 TMC6 ICAM3 TAB1 CNTLN SEMA4D IMPACT YTHDF3
TENT2 TOM1L1 ZMAT5 FBXL20 CACNA1D ATXN7L1 GART CDC40 AP002433.1 PKP4 CHEK1 ASIC3 FLNC-AS1 ENSG00000273341 LINC02406 AC015849.2 IPO11 AC110800.1 PKN2 IP6K1 PCAT19 NDRG3 PPT2-EGFL8 TICRR RN7SL774P
DISP2 GALNT18 PABIR2 CRISP3 RAB11A LINC01020 DPYSL2 GRK4 LFNG PAFAH1B3 AC019193.2 CENPB PDE4B BEGAIN DNAJA4 RXRA GNL1 CUL9 DAP3 TAFA2 PROX1-AS1 ATP5MK LRTM1 FDFT1 ENSG00000259843
ZBTB2 PSMG4 FAU DHRS11 MPZL3 ANAPC10 RNFT2 RPS4Y1 RNF150 KLF6 ENSG00000279631 SMARCAL1 RASSF5 TNFRSF9 XPO5 RPS6KA3 MIER3 DPH7 BMP8A ENSG00000270607 TNPO2 ATP5MC1 ST3GAL6 CDH10 UBR5
LNX2 POLR1C ENSG00000231764 CDRT15P3 PMAIP1 RBMS3-AS3 CAPN13 ZNF699 FIZ1 FDPS CNN2 CD8B2 RALA AL031274.1 ENSG00000237719 CORO2A RPL18 ENSG00000205464 BCL7C PRR5 PIM1 PLD6 OTUD4 RNU6-89P SLC10A7
PTBP2 BAG4 SOX1 RIBC1 PRRC1 HSPA1A UBAP1 TBC1D17 WNT5A-AS1 AC087623.1 ENSG00000240063 IRX5 BDH2 DIAPH1-AS1 ZNF572 CHAC2 LINC01767 NDUFA13 TERT NR4A1 B4GALNT3 UNC119B POLR1F ATP5MF-PTCD1 MTREX
ATRNL1 GRHL2 AL355076.2 GABARAP ENSG00000260572 SRD5A3-AS1 ENSG00000267162 LIN54 ZNF90 AC027682.6 LRP6 TMEM229A H2BC15 ARSK FAM153A C4orf33 CKAP4 CSGALNACT2 ENSG00000267059 CTNNA1 ENSG00000257830 TAP2 ENSG00000270705 PLAAT5 VMAC
MSMO1 AP2A1 ENSG00000249240 TRIM46 CYFIP1 AC092590.1 SIRAL1 TMEM203 PIK3R4 MARCHF6-DT ZPR1 VPS39 ERCC4 MLYCD PDCD6IP LIFR MTUS1-DT FASTKD4 SLC43A1 SLC37A4 NUDT15 MTX3 AC007731.3 ENSG00000250933 AL109976.1
UBE2G2 ALDH3B2 SDHAP2 LRRC59 GMDS-DT MAP2K1 AC243585.2 ADAMTS15 COL18A1 DENND2D AMIGO2 ENSG00000258677 BIRC7 ACO2 JADE3 TPRN MDH1 AL513211.1 AD000671.3 GSTM4 KLC1 ANKH LINC02950 RABGGTA SERPINA1
ARID1A ZBTB35 ENSG00000272410 LOC101927344 IRF5 CEP135 HSPH1 PROX2 TSC22D3 GEMIN8 A1CF BLNK ENSG00000237126 NAALADL2 OSBPL9P5 LEMD1 ENSG00000179082 ZNF708 CRAMP1 RAD51B ENSG00000277764 HIF1A PLPP2 PNPLA7 ACTR1B
FOXP1 MAP4K1 LINC02846 TENT5B ENSG00000272693 DCLRE1C C9orf163 ENSG00000234177 CEACAM16-AS1 ZFAND2A SNHG25 SRRM1 ENSG00000246095 TRGV9 MARCHF5 KIAA1217 PKM GPR176 AC106858.1 IL12B FSD1 ETFRF1 PFDN5 LINC01116 TMEM14B
PLXNB2 FOXJ2 BBS9 MIR3934 AC009309.1 UTP15 DDX31 AC010997.5 AC010761.2 ENSG00000234816 ENSG00000226803 P3H3 ENSG00000259784 SMIM14-DT WDR97 MFF-DT PHACTR4 TIGD2 TMED9 CCDC142 NCAN LINC01600 AC006238.1 AC009464.1 GFPT1
PHLDA1 UQCC2 ENSG00000266575 RN7SKP92 SH3PXD2B FHL2 NALT1 CDC20B CFAP52 B3GALT5-AS1 TCF12 LOC124904642 TBC1D28 TTC19 MIR301B SEPHS1 CFAP418-AS1 ENSG00000230295 ENSG00000254966 CYP7B1 GGT1 ENSG00000225870 ENSG00000278404 ENSG00000260156 AC012615.1
GOLGB1 AC078850.2 SCOC ENSG00000230021 AC130324.3 FUZ ENSG00000269800 SI ENSG00000253677 ENSG00000263020 ENSG00000251583 LOC124903101 SETD9 TRMT13 ENSG00000266865 PRMT2 ENSG00000263237 LINC02733 UBR1 NIPSNAP1 AC005537.1 RBMS2 HARS2 ENSG00000250448 ROSSALIND
ENSG00000267662 FBXW8 DMAP1 LRRC40 ADAMTS10 DAZL EFL1 LOC105370941 DMP1-AS1 POU2F3 PELI1 TINF2 MAP4K3 FGF5 PRR4 PSMA2 LSR SPART YWHAH PRDX6 LINC02823 ZNF579 UNC13A NRCAM RPS4XP20
AL078645.1 BANF1 RNU6-170P PRAF2 EXTL2 ARMCX5 JUND NF1 TOMM34 RNF40 ILF3-DT DBT ENSG00000267422 WASHC2C TRAK1 IQCK RPS29P22 ZNF185 B4GALT7 SLC35F3 AC009570.1 NACA3P KCNK4-CATSPERZ PLA1A POLK
RAPGEF5 STOX1 CTU2 COMTD1 CCNL2 PRH1 HECA CYB561 SETX AC109992.2 CFAP221 PDE7A DNAJB4 KIAA0319L ENSG00000254708 TTC23L MOSPD1 PARGP1 ZNF718 OLR1 SLC3A1 ZBTB20-AS4 RPL12 SMARCC1 SPEG
SREK1IP1 ENSG00000267561 SEPTIN8 ARHGEF17 C1GALT1C1 PRH1-PRR4 INPP5B ORMDL1 SRD5A3 BRMS1L PLPP6 MTX1 LDLRAP1 GAMT AGTPBP1 DNTTIP1 AL591845.1 SNAP47 LRGUK CKAP2-DT ENSG00000250705 DNASE2B CARS2 ENSG00000115239 KLRC3
ENSG00000277469 ALDH1A3-AS1 NBEAL1 MED19 YKT6 PPP2R3C MED30 ENSG00000225746 TUSC2 MAN1C1 PGCKA1 KIF25 DCTN2 NDFIP1 AC021549.1 WRAP53 PIEZO2 C21orf91 HAUS4 MIPEP IGF2BP2 LCE1C SMC2 ENSG00000226048 DOK7
PTS CLSTN1 AC073525.1 UBE2D1 HLCS ENSG00000244541 LOC100420531 PLAA HNRNPK ZNF470 AC064801.1 AC079305.1 FOXRED1 POLR2J TBC1D13 DNAJC17 CAV2-DT TEX261 VEGFA BRD9P1 RAB22A KDM6B PLPP5 AC006299.1 TMEM67
MAPK12 PSMD8 AL390195.1 COQ8B ENSG00000228175 LINC02345 GAS2L1 PDK4 ENSG00000257808 SOCS5 RRS1 ENSG00000258896 GABRB3 ZNF566-AS1 METRNL H2BC18 NIPA2 NAALAD2 ENSG00000223458 RNU6-429P MIGA2 RAET1E-AS1 VAMP3 TBX3 DNAJC10
AGBL5 ENSG00000216676 HEXD AC092720.1 PPM1L ENSG00000174840 ZFYVE9P1 ZNF555 ENY2 SYNE4 GAK TRIM39 RNY1P11 ENSG00000282804 DPP7 HSPB6 ZNF232-AS1 ZNF780B COPZ2 SMARCA1 OTUB2 PLAAT3 NR3C1 RTRAF ENSG00000224579
VPS33B MARCHF9 GLI1 MAP2 NT5E YIPF7 MCTP2 API5 CDC6 ARGLU1 MAPK6-DT GOT1 MIR196A2 PTK2B OXLD1 ZNF25-DT DDX39A STXBP1 ANKRD13D CPSF7 CYP4Z2P TRMT2A ART4 LOC105375050 PRDM6
LDHA ETV6 LINC01260 KCNK2 LOC105370802 NPEPPS PICALM CBR4 AC093523.1 DCTN1 LIAS DDX59 ZNF837 SSTR1 ENSG00000250222 FMO4 BAIAP2L1 ENSG00000227671 CMAS ANKRD52 SWAP70 ENSG00000255507 BSDC1 MAK16 SNED1
MINAR1 ZFR ENSG00000235020 SNORD38D KANSL3 ATCAY NEK5 AC025271.3 DSC1 ENSG00000249740 LERFS PTPRN2 DNAH12 FKBP9 ZNF439 SNRNP25 BCRP2 ASXL1 DCAF8-DT MIR4505 ENSG00000263212 GPBP1 ARL2-SNX15 SPRY1 ENSG00000283352
NUTM1 COG4 MIAT KDM7A ENSG00000283151 RPL21P116 TBC1D10A RNU1-8P STX4 NUDT8 ENSG00000254286 SAP30 NEMP1 ENSG00000228757 SUPT3H STXBP4 TMEM101 SSBP4 TRIM2 TMEM94 MT-CO1 LMNB2 RASA1 ENSG00000188185 TAFAZZIN
SYNJ2BP ENSG00000283253 CHKA ENSG00000227992 AC112219.2 ZKSCAN3 HIBADH PYM1 SLC25A25 CACNA1B ENSG00000200243 RAD51AP1 PGM5P3-AS1 ADAM10 AC011445.1 HPSE SUGCT AP001453.1 COG2 AIP LMAN1 ENSG00000231240 TMEM243 PURA ENSG00000278901
MOB4 PAX9 CYP27B1 ENSG00000271177 TAF10 MRPS9 TMEM74 ALPK1 OARD1 ENSG00000279114 CSRNP3 PTGFR ENSG00000270598 BUB3 NPAS2 KDSR KDM3A PSMC3 N4BP2 LINC01739 SPOCD1 ALDOC IL2RB EPM2AIP1 AC097639.1
OOSP2 LOC124904039 RNPEP CEP44 PCSK1 MOSMO RHOBTB2-AS1 ZNF236 UCHL1-DT NDUFB1 ENSG00000254270 LOC112268136 SYTL5 DUSP6 MRPL2 AC110769.1 ZNF420 ZNF692-DT GCC2-AS1 MSANTD2-AS1 KPNA6 AAK1 RFFL SNORD13P3 ENSG00000272734
HRH1 MARVELD2 CATSPERT DOCK10 LINC01375 CDK20 LIX1 CD58 TSNARE1 PGS1 LOC105371083 MCU RNU7-27P MPV17L2 ZFAND3 ENSG00000233246 PPM1B PPP6R3 TMCC3 ACE KLRD1 AC118658.1 TLE1-DT CMPK2 NCAPD2
ZNF785 APP RASA2 PIBF1 NAPEPLD UFL1 LONP1 MLH1 RNF115 PDXP-DT IGSF8 DEFA11P AL731577.2 CD59 ENSG00000243501 ADGRL2 FLCN ENSG00000268744 CROCCP2 ZSCAN29 LINC02352 ZNF286B RNF19A TEX264 NHSL3
AC007405.3 PKD2 DNAH17 ZNF236-DT MAPKAPK3 HDAC5 PROSER2-AS1 CCND3P2 LRIG1 RN7SL482P ZFYVE19 GLIPR1L1 SPAG16 NMNAT1 LIPH TRGV11 ZNF34 MYCL PRMT3 MRPS10 AL023881.1 MIR345 MCUB ENSG00000245330 MAP3K4-AS1
CYTH1 TOR1AIP2 AK4 ENSG00000272710 PLAC9 CAPN1-AS1 PIGV FBXO25 ZNF607 TTC36-AS1 ZMYND8 RNY3 GLUD1P3 AL117378.2 NACA ELOC FXR1 ENSG00000248350 AC139149.1 ANKRD54 ZNF852 KEAP1 AC022509.4 LYSMD4 ENSG00000260342
AC137630.3 PALB2 MOSPD3 TMEM268 ENSG00000267396 AFAP1L1 ATP8B2 OGG1 NR2C1 H2BC21 ENSG00000258941 ERI2 ENSG00000283332 AC024451.4 SMCR8 EID2 ENSG00000264920 MCM5 AC008764.6 ENSG00000272172 ENSG00000255517 TTTY14 CNPY1 FAM218A CHST13
ABCD2 FNBP1 ATP6V0D1 LDHD ELF5 ENSG00000272459 SORBS2 LINC01668 NTMT1 DNAAF8 DDA1 ENSG00000234571 NSUN6 ENSG00000278999 RAPGEF6 AC022884.1 COLEC12 SYNJ2BP-COX16 POFUT4 CENPK NIPAL3 SSH3 NDUFA3 FAM20A LOC101927572
ERF CNIH3-AS2 COMMD8 CYP4F8 EFHC1 MAEA CERS4 AC121761.2 PLCD4 NMI LRRC56 THAP7 ENSG00000253512 FBXO4 HLF TECPR1 GABBR2 KRT83 CENPN AC103724.3 LOC100533852 MOGAT1 POLR3C TMEM259 FEZF1
C10orf88B TMEM150C KANK3 AC090983.1 ADIRF SMARCD2 LRFN3 N4BP1 SUPT4H1 AC111198.1 LINC01018 RN7SL73P RPL34P18 ENSG00000280132 AL731533.1 ENOX2 SNX6 MED13 PUM3 PTPN18 SLC38A12 RPS23 HHAT ENSG00000169093 FKBP2
ENSG00000137843 PAAF1 ENSG00000272282 JADE2 TMEM106C MND1 PNRC1 NFIB FRRS1L ABTB3 AMN RPS27A FGF7 ZNF768 ZNF418 TCFL5 ENSG00000228327 CENPS NT5C HSPE1 PSEN2 AC018653.1 AC068418.1 FAM163A INTS6-AS1
FAM110C FAM153CP COX11 GLI3 ZNF503-AS2 BUB1B ENSG00000215447 PEBP1 ZNF610 PITPNM3 ENSG00000227540 ZNF616 HOOK1 CTTN FOXL2NB AC100872.2 STXBP3 MRPL41 SPTBN4 VPS13B-DT ENSG00000254692 NCAM1 WDR11-DT FST PYGO2
SLC39A6 ELF4 RPSAP40 ENC1 RO60 USP10 ADGRE3 ZNF468 FGFR2 ENSG00000233129 PARPBP ACADM MIR600HG DRGX OXR1 SLC25A19 AL353622.2 AEBP2 TSNAX-DISC1 RN7SL82P CDC5L OSCP1 HLMR1 CEP83 ZNF230
CHSY1 FFAR3 ENSG00000177337 ANXA10 PECAM1 FTO AC083843.2 TRBV30 APLF ARHGEF17-AS1 ATG2A HAO1 TENM3 KIAA0232 LINC03008 RTL8A ELANE MXD1 ENSG00000250347 EYA1 ARHGEF18 TMEM209 ENSG00000273062 SAMD8 ENSG00000274197
GPI ATP6V1G2-DDX39B H2AZ2-DT AC040914.1 KMT5B LINC02018 LOC124903567 ENSG00000268230 AL353600.1 ETV5 TMPO-AS1 ENSG00000271443 CLMP IPMK HSD11B1L ANGPTL4 CRYZL1 OIP5-AS1 DDB1 CUL5 DENND1B GTF3C2-AS2 G2E3 NONO ENSG00000231409
ITGA3 AC005746.2 FXYD7 TSPAN18 YEATS4 REV3L AC104984.1 AC015802.5 TMTC1 ENSG00000275406 IFT122 RDH14 RIOX1 EPHB1 AC100835.1 DMXL1 UBL3 TCP11L2 ENSG00000246334 LOC124900361 AFG2B ENSG00000268133 CADPS2 TCERG1 USP49
SPATA2 CHMP2A FKBP15 LOXL4 PLAC1 APTX AC062004.1 ENSG00000232202 HMGN3 AKAP1 AP001412.1 PDLIM5 H3P42 LUM FBXL12 PABIR1 HM13 RNU6-361P H1-4 TXN TSR2 FGR VWA3B ENSG00000274468 ENSG00000259579
ENSG00000255280 LOC124908064 CHPF TSC2 FAM163B AC103925.1 CNOT2 TCTN2 SLC8A1 LRRN1 RGCC ENSG00000260565 CS HYI-AS1 ENSG00000269473 ENSG00000280040 LINC00662 TTC7A AC068768.1 ENSG00000251015 SRSF5 SLC39A3 RAB32 ENSG00000231187 LINC00467
ATF6B BASP1 MCOLN1 CXorf58 TRAF3IP2-AS1 KLHL11 RN7SL309P APPBP2 OTULIN CABP1 LOC124905013 ENSG00000228293 ADH1B ST7-AS2 INTS6L-AS1 AC006157.1 TK2 SLC6A15 AC011815.2 MAL2 PUS1 ENSG00000267174 MRAP2 MBNL2 PLPPR2
AC091180.3 RGS10 HPRT1 POFUT1 SEPTIN2 MRPL10 TBCEL FAABTP DONSON NOSIP FAXC MRPS26 ENSG00000203462 ENSG00000276496 LINC03050 DDX54 GNAL ENSG00000274430 ENSG00000272556 VIRMA ENSG00000196826 RWDD2B TXNL1 FAM229A ATG4D
ENSG00000271048 C2CD4A S100A14 ZNF512B PSMB6 PPP1R16A AFF4 LOC102723971 KCNC4-DT ENSG00000235151 AC007879.1 SRSF12 PRKAA2 NOP58 ENSG00000280388 AMPD3 HS3ST1 FLG2 ENSG00000242737 UQCRB RBMX2P1 SERTAD3 AC020661.4 UTY CAPN15
SNRPA1 SHF AC096588.1 ENSG00000283138 ENAH CSH2 Z93241.1 DNER ENSG00000231069 TMEM64 BFAR SNU13 PRRT4 TTC13 KCTD5 GTF2H4 TYSND1 SUGT1-DT NPY NUDT12 AC004054.1 ACADSB ENSG00000266969 AL356441.1 ENSG00000270868
ELOVL3 CTSV RPL32P30 HTT ZNF213 PKIB AKR7A2 HIP1R HPCA NEK4 AURKB AC007950.2 ENSG00000168746 AF106564.1 AP005242.3 YPEL5 SLC27A4 CLTC PPP1R14B-AS1 EVA1B ENSG00000258230 DYRK3 CEP350 ENSG00000253852 ZNF83
GDI2 BCLAF1 PNCK DYNLL2 RUNDC3A MT2A CDC42BPG AC068389.2 EOLA1 ENSG00000124593 AC008083.3 ENSG00000272888 AL596094.1 ENSG00000227242 ENSG00000271853 YBEY CDK7 ZEB1-AS1 ENSG00000279113 ZBTB11-AS1 ENSG00000213228 HYCC2 CCKBR MIR378G PLA2G4E-AS1
NTM GBA1LP ENSG00000239985 TEAD4 NAGPA-AS1 ZNF670-ZNF695 SERGEF GATD1-DT LOC105370777 NFIC CNIH4 TRAM1 CNPY2 ENSG00000167807 QTRT2 ENSG00000229715 SCARF2 ENSG00000258691 HMGB3P22 RETREG2 NDC80 PPIA UPF2 HAUS1 PTGR2
MMP11 RPTOR CAMKMT KCNJ3 TUBB4B DUOXA1 PKP1 STUB1-DT VPS37B LDHC HSCB ENSG00000271253 PCNX4 DTX1 SLC60A2 CCNJ TOMM40 ENSG00000186493 TEX30 AL049874.3 AC005921.2 RALYL ENSG00000251675 FOXB2 GMEB1
TBC1D14 IVNS1ABP TAF1 TH2LCRR DDX52 COX6C AL445309.1 RPS6KA6 ENSG00000250929 RASGRF2 CA12 PANX1 NACA4P EFCAB6 CCDC112 ROPN1L AL157392.5 ENSG00000254271 AC019254.1 TTLL7 LHX1 CTDSP1 RMI1 MKKS WWC2-AS2
PPARG ENSG00000249330 CEP89 GGA3 ELAPOR2 LRRC1 ENSG00000270405 PWWP2A MANEAL KRT8P22 LINC01902 ENSG00000236255 SLC25A16 CDKN1C CYP26A1 MZF1 CCDC92 AC097641.2 CDC23 ZNF552 ANKEF1 C3orf52 ESS2 COPRS GLI2
RALBP1 PUDP ADCY6 CRYZ LRRC32 UNC45A PTMA LAMP3 PKP3 PELP1 OVOL2 DEDD AP001208.1 CBFA2T2 TUSC1 ENSG00000254140 MAGOH CILP2 SLC1A2-AS2 NIBAN1 IPO4 EZH2 ZNF790 ENSG00000227790 CDKN2C
PDCL2P2 AFG2A RAB13 NRIP1 FTL TSC22D4 RN7SKP140 TMC8 MDH2 CIMIP5 CLCN5 TBC1D9 PCYOX1L FAM162A SLX9 MAP3K1 NUDT6 LOC101928796 WDR83 ANKRD34C-AS1 ADCY6-DT SDF2L1 MTCP1 ARHGAP29 FOXN3-AS1
AC120498.9 PAIP1 GSKIP MATCAP1 ENSG00000270954 SNHG19 ZNF836 CDYL-AS1 THRA DCAF7 SLC37A1 F8 AC022364.1 IQUB GPATCH2 CALM3 AC092295.1 TNS2 ENSG00000263300 EMG1-1 MIR3912 BICD1 MT-TE PPIAP17 RPL21P74
CD164 SUGT1 EIF5 ENSG00000259317 NDUFS1 HGSNAT KISS1R EXOG DSG1-AS1 SKP1 SALL4 CCDC106 ITGB5 ADAMTS16-DT FGL1 LINC02752 C16orf95 AMBP SANBR STK4-DT ANLN ILDR1 ELAVL4 ZNF33A ENSG00000228782
CRPPA ADAP1 LYRM7 EDC4 USH1C PRDX2 LINC01273 BAG1 ENSG00000223401 COA6-AS1 TSKU-AS1 PIF1 ADCY2 SSU72 ENSG00000259441 PHF20L1 TBX1 ATF5 RAP2A ZNF829 PTPRG ENSG00000235924 CRYBG1 HOOK2 SLC44A2
LINC01607 PTP4A1P3 SOD1 ENSG00000280717 ATP6V1E2 LINC00472 LINC02205 SSB PLEKHA7 ENSG00000225333 SERPINE3 AC116021.1 CDNF SNRPF-DT PRPF38B JAG1 SHARPIN GH1 ENSG00000279015 GTF2IP9 NDUFC2 GRM8 PMS2CL ITGB3 BLVRA
ALOX15 LOC124900339 LRRFIP1 GPRC5B TMEM125 GTF3C5 DPYD POLR2B ARRDC3 IFIT5 ZBED5-AS1 PRR3 GC WNT5B LOC100422189 LINC00457 FAM20C WDR31 AC116351.2 NSUN7 ENSG00000231840 RNU7-194P MDH1B DNAJB9 UMODL1
ST3GAL2 SYNGR4 NEURL1 TRD-AS1 KIF17 MAP2K4 ENSG00000257379 JMJD4P1 AC092567.1 C20orf204 IFT38 ENSG00000218274 NT5C1A PGM1 LTAP1 LARS2 PHB2 LINC01022 ITGB4 AP4E1 CTBP1 CACNA2D3 STAP2 DHX9 POLB
POPDC3 SLC35A3 GMNC NR2F1-AS1 MYO5B ENSG00000256083 NR2C2 ENSG00000235910 C9orf152 PPP3CB MTND4P28 AC132872.1 ANTKMT RPS27 LOC100507053 NSMF KCNJ2 PFKFB4 LIMS1 AP003774.1 AC009522.1 LMNB1-DT ENSG00000181135 QSOX2 SNORA50C
TTLL6 NDOR1 NUBPL AC005912.2 H6PD C9orf85 ZKSCAN1 AC006947.1 ALDH16A1 RPL17P52 FAM204A LOC100422399 KLF10 LOC100533727 DMTF1 ENSG00000279306 LEKR1 CADM4 ENSG00000250913 RNF227 OAZ1 ENSG00000279491 AZI2 AC009127.1 AC003102.1
ENSG00000267120 PLEKHG7 TSPEAR-AS1 ENSG00000235237 HAUS3 SEMA6C RAB19 PRKCH CHRD SLC25A12 AC125603.3 GTF2F2 WDFY3 BBS5 NEK8 ENSG00000267287 ENSG00000224505 NIPA1 NOL8 NCKAP5 ARL6IP4 HSBP1L1 SLC22A4 ENSG00000280394 CSTB
AL117335.1 KRT14 ENSG00000236816 PRKY TMEM140 CHP1 METTL6 UFM1 NCAPG LOC124900824 KLRC1 AC015871.4 ENSG00000261423 CRYBG2 POPDC1 GLA IFIT1 BPNT2 PARD6G RNF187 ENSG00000266844 ATP23 DICER1-AS1 NIPSNAP2 SELENOF
CEP85 ENSG00000256206 AC137834.2 KIF23 TAP1 SAR1B PIAS1 CARD10 TJP2 NARS2 LRRC3 NBPF15 PISD ENSG00000280426 AHSA2P AC074138.1 DEPTOR ATP6V1F GPR155 CKAP2 ENSG00000227766 ENSG00000271784 ENSG00000213608 TWF2-DT TANGO2
MRPS5 ENSG00000246323 GFI1B SLC7A6OS RAB11FIP1 ZHX3 RPL21P40 LINC02615 PKDCC PRDM9 ONECUT2 ENSG00000125695 SH3GL1 ENSG00000215878 TAAR1 PYURF ZNF251 IRF2BP2 ENO2 CFLAR SMC1B LOC100419318 HDAC9 ADSS2 GOLGA7B-DT
ANKHD1 GOLPH3L REEP5 BRI3BP AL162386.2 BTBD2 PMEPA1 EPG5 ATP2A2 ENSG00000206417 GADD45G SLC9D1 SNX2 GPLD1 AC012038.2 GPRIN1 ETV3 LMX1B MBLAC2 SNAPIN TLCD4 PEMT FAM169BP AKR1E2 AL139099.4
SLC38A11 TNFRSF19 MFSD1 MID1IP1 ENSG00000159216 MIR375 RPLP0P6 RFXAP IER5L HSPE1-MOB4 NEDD8-MDP1 CLBA1 AC245884.8 RRP7BP PAX6 ABCC5-AS1 ENSG00000279886 FAM187A NSUN2 AC009133.2 USP13 NADK2 EIF4E2 ARF5 PIN4
SLC41A3 GID4 DTD1 EIF2AK2 ENSG00000232743 ENSG00000232046 STX12 MAFG WNT1 LRBA RUFY4 TRAPPC6B GCAWKR EDEM2 ENSG00000258915 MIR4515 NOB1 ABCB8 PPP3CC DGKE PHACTR1 ARMC5 ART1 ZNF606 FSD1L
CETN3 RCCD1 ADGB-DT ANGPTL2 NIT2 MTSS2 AC116366.1 AL031432.1 ANKHD1-EIF4EBP3 AC015813.4 WDSUB1 ENSG00000188223 ENSG00000204196 ENSG00000249985 IMP4 BCO1 SULT2B1 BCAP31 ENSG00000224418 MCAM STAG3 AC080075.1 LINC01159 ZNF653 CTDP1-DT
RPUSD3 CCDC51 C1orf174 TADA1 LCA5 RBKS AHCYL1 PHLDA2 RNPS1 XYLT2 PCGF6 PSMA3 USP18 NSG2 MRPS24 ENSG00000255583 CLPB ENSG00000281501 LOC124900522 RNU6-775P SIPA1L1 TMEM62 MALSU1 MGST3 SNHG33
MMRN2 ZNF214 STK35 TXN2 HEG1 AL157400.5 CES2 DUSP12 CSF3R KCND3 AC010487.3 ENSG00000180803 UBE2S DSC2 PRRG4 COBL RNU11 ENSG00000259641 PCP4 PAWR PEX3 POLR2J3-UPK3BL2 AP002893.1 ASPSCR1 ODAD1
RELA UBE2Z ENSG00000212978 PNP CTCF DAXX PSAT1 YWHAQ THAP12P3 ENSG00000257303 ACACB ERO1A COX19 STX18 NUDT2 FBN1-DT ANKRD10 ENSG00000219627 SDCBP2-AS1 ENSG00000119812 LTBP4 MIR4276 SBF2 TSPAN33 IKBKB-DT
AC004156.1 PAK4 BCCIP SNORA78 INO80B PPARA CCSER1 MRPL3 PAM16 ZMIZ1 LIMCH1 CMIP FAM133GP USP36 FER NPHP3 SLC28A2-AS1 CFL1P1 LINC02727 SH3BP4 AC008763.1 CCDC6 CABP7-DT MESD SMARCA5
HGFAC HIF3A ZFTRAF1 ZNF287 AFTPH HAUS7 DDX56 ENSG00000279581 AC012306.2 RAB6B ARFGEF2 SENP5 NIP7 ENSG00000261884 TMEM185A ZNF558 FICD F11R UTP3 ABCC8 TRBJ2-5 CBFA2T3 AOPEP SMPD4P1 ENSG00000261202
PAFAH1B2 CLCN7 ENSG00000213904 JRK AC092941.1 LOC102724159 ST20-MTHFS FGF2 ZNF250 NDUFS4 FAM86DP RPSA SNX25 RAMAC MED25 TRAV18 ACTR6 ENSG00000202360 H2BC20P CITED2 FOXJ3 NCOA1 LINC01654 CDC25C FLNB-AS1
